# cortical cytoskeleton organization

Organism: Homo sapiens
Source: Gene Ontology annotations
Aspect: biological process
Evidence codes: IBA biological aspect of ancestor; IEA electronic annotation; ISS sequence or structural similarity; TAS traceable author statement

A process that is carried out at the cellular level which results in the assembly, arrangement of constituent parts, or disassembly of cytoskeletal structures in the cell cortex, i.e. just beneath the plasma membrane.

Genes annotated directly (3):
- WDR1 (WD repeat domain 1): involved in, IEA
- PTK2B (protein tyrosine kinase 2 beta): involved in, ISS; IEA
- EPB41L3 (erythrocyte membrane protein band 4.1 like 3): involved in, TAS (occurs in neuron) PMID:21966409

Genes annotated directly: involved in, IBA (7):
PPP2R3C, RAC1, RAC2, RAC3, RHOBTB1, RHOBTB2, RHOG

Further genes annotated to more specific terms (42):
ACTR3 ACTR3B ACTR3C ANLN ARF6 ARPC1A ARPC1B ARPC2 DLG1 EPB41 EPB41L1 EPB41L2 EZR IQGAP1 IQGAP2 IQGAP3 KANK1 KCNC3 KIF21A LCP1 LLGL1 LLGL2 MISP NCKAP1 NCKAP1L
NLGN1 PAFAH1B1 PDCD6IP PLEC PLEK PPFIA1 PPFIBP1 RAB13 RACGAP1 RHOQ ROCK1 ROCK2 RTKN TLN1 TRPV4 VIL1 VPS4A

Identifier: GO:0030865
Synonyms: cortical cytoskeleton organisation
Parent terms: is a cytoskeleton organization
Child terms with annotated genes: cortical actin cytoskeleton organization (35); cortical microtubule organization (9); cytoskeletal matrix organization at active zone (1)
